dentin dysplasia type IA
Caenorhabditis elegans, Alliance of Genome Resources disease annotations

A dentin dysplasia characterized by oligodontia, microdontia with very globular and malformed teeth and incisal notches, taurodontism of the molar teeth, and short roots that has material basis in homozygous mutation in the SMOC2 gene on chromosome 6q27.

Identifier: DOID:0070704
Synonyms: atypical dentin dysplasia due to SMOC2 deficiency; DENTIN DYSPLASIA, SHIELDS TYPE I; dentin dysplasia type 1; dentin dysplasia type I; DENTIN DYSPLASIA, TYPE IA; dentin dysplasia type I, with extreme microdontia and misshapen teeth
Parent terms: is a autosomal recessive disease; is a dentin dysplasia
Evidence codes: IEA electronic annotation

Associated genes (1):
- smoc-1 (Thyroglobulin type-1 domain-containing protein): implicated via orthology, IEA based on SMOC2 (Hsa)
